Organism: Danio rerio
Source: Alliance of Genome Resources disease annotations
Evidence codes: IEA electronic annotation

Associated genes (2):
- hnrnpa1a (heterogeneous nuclear ribonucleoprotein A1a): implicated via orthology, IEA based on HNRNPA1 (Hsa)
- hnrnpa1b (heterogeneous nuclear ribonucleoprotein A1b): implicated via orthology, IEA based on HNRNPA1 (Hsa)

Disease: distal myopathy 3
A distal myopathy that is characterized by adult onset of slowly progressive distal muscular weakness and atrophy affecting the upper and lower limbs, leading to difficulties using the hands and walking difficulties and that has significant linkage to 2 distinct regions on chromosomes 8p22-q11 and 12q13-q22 and that has material basis in heterozygous mutation in the HNRNPA1 gene on chromosome 12q13.
Identifier: DOID:0111189
Synonyms: distal muscular dystrophy 3; distal myopathy type 3; FINNISH UPPER LIMB-ONSET DISTAL MYOPATHY; MPD3
Parent terms: is a autosomal dominant disease; is a distal myopathy
